Organism: Rattus norvegicus
Source: Rat Genome Database disease ontology annotations
Evidence codes: ISO sequence orthology

Genes annotated directly (1):
- Cask (calcium/calmodulin dependent serine protein kinase): ISO from OMIM; ISO from ClinVar PMID:18414213

Disease: FG Syndrome 4
This disease is an X-linked recessive intellectual developmental disorder characterized by congenital hypotonia, constipation, behavioral disturbances, and dysmorphic features.
Identifier: DOID:9001153
Synonyms: FGS4
Parent terms: is a FG syndrome
